GO term: oligosaccharyl transferase activity
Species: Candidozyma auris
Database: Gene Ontology annotations
Description: Catalysis of the transfer of a oligosaccharyl group to an acceptor molecule, typically another carbohydrate or a lipid.
Identifier: GO:0004576
Synonyms: oligosaccharide transferase activity
Parent terms: is a hexosyltransferase activity
Child terms with annotated genes: dolichyl-diphosphooligosaccharide-protein glycotransferase activity (4)
Aspect: molecular function
Evidence codes: IEA electronic annotation

Genes annotated directly (2):
- B9J08_000148: enables, IEA
- CJI97_000153: enables, IEA

Further genes annotated to more specific terms (3):
- CJI97_001955
- CJI97_005388
- CJI97_003519
